Compound: PP-242
Species: Homo sapiens
Database: DGIdb

Targets (4):
- PASK (PAS domain containing serine/threonine kinase): inhibitor; GuideToPharmacology
- MTOR (mechanistic target of rapamycin kinase): inhibitor; GuideToPharmacology
- PTEN (phosphatase and tensin homolog): JAX-CKB
- PIK3CA (phosphatidylinositol-4,5-bisphosphate 3-kinase catalytic subunit alpha): JAX-CKB
